Organism: Homo sapiens
Source: GenCC gene-disease validity submissions

Genes (1):
- TUBA3D (tubulin alpha 3d): limited (unknown, Labcorp Genetics (formerly Invitae)) PMID:29051577 PMID:29619247

Disease: keratoconus 9
Identifier: MONDO:0054771
